Organism: Homo sapiens
Source: PathWhiz, Enrichment Map gene sets

Genes (20):
ALDH4A1, PYCR2, DAO, GAMT, OAT, CPS1, ASL, OTC, ASS1, NOS1, ARG1, SLC25A15, P4HA3, GLUD1, EPRS1, GATM, GOT1, RARS2, CKB, PRODH

Pathway: Hyperornithinemia with Gyrate Atrophy (HOGA)
Identifier: PW000481
